Organism: Homo sapiens
Source: Gene Ontology annotations
Aspect: biological process
Evidence codes: IDA direct assay

Genes annotated directly (2):
- MYC (MYC proto-oncogene, bHLH transcription factor): involved in, IDA PMID:19160485
- RPL23 (ribosomal protein L23): involved in, IDA PMID:19160485

Further genes annotated to more specific terms (15):
- SMARCE1 (SWI/SNF related BAF chromatin remodeling complex subunit E1)
- FIRRM (FIGNL1 interacting regulator of recombination and mitosis)
- MPO (myeloperoxidase)
- SET (SET nuclear proto-oncogene)
- H2BC1 (H2B clustered histone 1)
- SSRP1 (structure specific recognition protein 1)
- ATAD2 (ATPase family AAA domain containing 2)
- GRWD1 (glutamate rich WD repeat containing 1)
- HMGA1 (high mobility group AT-hook 1)
- FIGNL1 (fidgetin like 1)
- NFE2 (nuclear factor, erythroid 2)
- TNP1 (transition protein 1)
- SUPT16H (SPT16 homolog, facilitates chromatin remodeling subunit)
- ATAD2B (ATPase family AAA domain containing 2B)
- H2AC25 (H2A clustered histone 25)

GO term: protein-DNA complex disassembly
The disaggregation of a protein-DNA complex into its constituent components.
Identifier: GO:0032986
Synonyms: DNA-protein complex disassembly
Parent terms: is a protein-containing complex disassembly; is a protein-DNA complex organization
Child terms with annotated genes: nucleosome disassembly (13); DNA recombinase disassembly (2)
